Organism: Mus musculus (genes given as human orthologs)
Source: Harmonizome dataset Allen Brain Atlas Adult Mouse Brain Tissue Gene Expression Profiles
Set type: tissue
Association: gene-tissue associations by differential expression of gene across tissues
Measurement: gene expression by in situ hybridization

High expression (889):
CHRNB1, CLEC1A, CNDP2, ZNF827, IFT74, DYTN, IPMK, PAX4, SAT2, ZIC3, XRN1, TMEM192, UPF3A, GPER1, CCDC154, VRTN, SLC35A5, TM2D1, FBXO7, TAAR9, NUS1, HIF1A, LRRC58, PHF6, TYW3,
LASP1, TAF15, KAT5, MICAL2, NUP98, SLC6A16, LEMD3, LHFPL3, PSMF1, FYTTD1, IL12RB1, XPNPEP2, ABCA9, OLIG3, BHMT2, VPS35L, USP29, GHR, FOXO4, BICD1, INTS15, COPS7A, INTS11, NUDT18, MVD,
HELT, STAB2, ANKRD61, CCDC43, USPL1, FSAF1, WDR70, USP31, RRM2B, PSEN1, F11, MFSD2B, IFT22, MPHOSPH8, WFIKKN1, RBPJL, MRPS6, SST, ANGPTL6, TXN, EHD4, ASB2, FOXI2, KLF1, FZR1,
ZNF251, LRRC34, CHM, NDRG2, ZNF846, ETV3, MGRN1, TSC1, SLC23A3, TAS2R38, DDX27, GPBP1L1, MISO1, GEMIN5, ING1, ST8SIA4, RUSF1, HOXB3, MID1, JAK3, CDK10, MIER3, P2RX2, DRAXIN, PLIN2,
MFAP5, LIG1, AGR2, KDM2A, HOXB5, LIN52, SNRPA1, TMEM43, CTDP1, FBXO11, MYF5, CWC25, MOSPD3, WNT16, PIGT, CBY2, MED30, TTC34, RGN, ADAMTSL4, GLIPR2, DNAJC9, NUB1, CPN2, ATG14,
FAAP20, SMARCA2, SMIM23, PGAP3, BORCS8, CDKN2A, APOA5, LMOD3, XPO5, PMPCA, DSC2, DHX37, LMX1A, AHSG, LEPROT, EMC8, TBK1, ZNHIT6, MSGN1, MYPOP, ZFHX4, URGCP, STK36, GPX5, MORN4,
RNF103, PIK3C3, DDX17, TM9SF2, DDX11, SUPT16H, NMRAL1, RACK1, FASTKD2, CCDC159, ADAMTS17, LY6G6C, BIVM, FAM174A, ELAVL1, PLK3, PKD1L2, CIMIP2B, A4GALT, ERO1A, CLN8, HMGA1, IGSF23, GJB3, ZNF704,
PCDHGB1, TYR, XIAP, ACP1, MKRN3, TGFBR3, DNTTIP1, HYAL2, PDCD1LG2, HPRT1, CSE1L, KLHDC2, C1orf52, KMT2A, PSME3, CYP4A22, TBX6, HOXA2, CDC42BPB, CSGALNACT2, HYLS1, ACBD4, TMCO5A, CDH1, TMEM225,
TRMT10A, PEX6, ANKRD60, SLC39A11, TMT1A, PLEKHS1, OLFM4, RMDN3, ZFAND2B, HELB, C12orf56, RAB5B, RIC8A, MUL1, ZFTRAF1, PRKAA1, HOXC6, VAT1, KLHL18, JAG2, PHKG1, MGAM, CRLS1, NFATC2IP, IL21,
TADA3, VGF, FAM163A, ZBTB7C, PLAC8, RPUSD4, TBC1D5, SH2D1B, ADSS2, DCUN1D4, ADAM7, MSMO1, CEP164, PEX11B, ASAH1, IL15RA, RNF6, ABCC9, FGL1, RNF168, CACUL1, MAD1L1, IGFBP3, BICC1, KCNA5,
DESI2, SCGN, SRARP, PHGDH, WDR89, PPP2R3C, PGPEP1L, UQCC6, PAIP2, CHCHD1, C16orf86, NAA25, DCHS1, MYBL1, EVL, ZNF513, POGLUT1, LGALS4, SLC27A2, CHCHD4, EVX1, PRSS57, LRRC8E, SIGIRR, PRKAR1A,
INTU, CD80, RASGRP3, ARHGEF10L, FECH, SNCAIP, MRGPRX1, C1orf146, METTL15, SPOCK2, CUL4B, PNMA8B, TOR1AIP1, TINAG, TAS2R46, HAUS1, CABP4, CCR2, LSP1, ZNF579, ATP13A2, BPIFA3, TRAPPC11, SAXO1, DYNLT2B,
MPP1, YWHAG, TMED3, OLR1, LMNB1, RAG1, NXF1, TIE1, SIGLEC9, PAX7, LY6G6D, DDX56, ADAM32, UAP1, ZNF329, PGCKA1, SUCNR1, PP2D1, MAVS, UHMK1, DYNLT3, ITPKB, ZKSCAN1, LCMT2, TARM1,
RBBP5, PDE3B, TAFA5, MAP4K4, OTC, MPZ, IQCH, ART5, PATE2, FAM217A, BCHE, G6PD, PRKDC, TUBB1, DSE, PLEKHG2, PKD1L3, HYKK, PRG3, PXYLP1, TMEM247, DNAAF9, MET, FUBP3, H3C8,
ATP7A, CST3, USP22, TCEA3, SNRNP40, RNF215, ZBTB35, PIGQ, IPO8, CMC1, LRRC47, SMARCAL1, GATA1, HMX3, CD164L2, GIGYF1, SRP54, OR4K1, STX2, MAD2L1, TFE3, KLKB1, LIPI, TMEM69, EPHB3,
TAF6, PBDC1, MSH6, ANKRD39, RLIG1, VSX2, PARN, AK3, ALDH1A2, HOXC5, CCDC82, NYNRIN, DDX20, MOV10L1, PAX1, GK, CRISPLD2, OSTC, SSR2, CA5A, TRIM26, CPVL, CHEK2, LINGO4, BBS1,
LRRC10, ABCC8, NPVF, MARCHF10, EXOC6B, ZNF395, HEXB, CIB4, C6orf118, NCOA7, TMC7, PHC3, TASL, TMEM61, POU3F2, KLHL25, CDC5L, HOXA5, AP2A2, SLC6A13, TLR5, PTPN9, PRLHR, KIRREL2, CST7,
MAP4K5, TTC21B, KARS1, RASGRF1, ZEB1, BATF2, BPNT2, SPACA3, IFT52, C10orf71, OAS3, HUS1, PLEKHM3, PRORP, EIF3F, MEOX1, CISD3, NSDHL, MYBPC3, PRPF3, SPAG9, IKZF2, PIDD1, CCL11, TMEM60,
PPP2R1B, RPL30, PIP5KL1, KPLCE, PHAX, KCP, TNFSF14, UCK1, RBIS, CAMTA1, CATSPER2, NTN3, HDAC2, ACHE, POLR1B, ASB15, MYLK, SLC39A6, MTHFD2L, FANCA, UBA7, GORASP2, CAPRIN2, DHRS1, NDUFA8,
C2CD4A, NKIRAS2, TAGLN2, TM4SF4, GPR22, NAE1, TCIRG1, RPS11, SLC13A2, DNAJA3, UBXN7, B4GALNT2, WDR73, SRI, DRAP1, IZUMO1R, BEND3, CFAP58, RWDD3, CREB3L2, PRPS1L1, CHRNA7, DTD1, SPDYA, TLE6,
PRSS21, TNFRSF14, TRPV1, ARMCX5, LRCH2, STX12, WDFY3, SIPA1L2, IST1, TRAK2, USHBP1, GAN, PREP, ATP9A, SLC8A3, CTH, ACAT1, SFR1, CNGB3, USP33, SH2D4A, CCDC178, PRRC2C, RUVBL1, APOL6,
TMEM190, AIFM2, RPS16, MAGEE2, NDUFS1, TBX3, GAB2, TLCD3A, EBF3, TSSK4, NTRK3, TBATA, BLTP1, COL2A1, SHE, MINAR2, POU5F1, RBMS3, PRSS42P, COG7, PHOX2A, UQCRFS1, EIF2S2, SLC7A1, DFFB,
SLC35G2, TBC1D4, SYNGR4, MIS18BP1, NXT2, USP35, KHSRP, AGTPBP1, GALC, FZD6, GABRR2, NMU, CHID1, TTC33, EIF2AK4, TPD52L2, HEXA, NAXE, AHDC1, MKNK2, SRP68, ETNK1, PEX11A, G6PC3, DAO,
ZNRF4, ADAD2, EXOSC5, PGD, LOC100505478, RGS17, TSHB, ERMARD, GSTM2, GHRH, KRT35, CLTC, BCAR1, TFEB, DDX46, TYMP, YWHAZ, TMED5, BRSK1, MKKS, PNRC2, VEGFD, CEP170, OSBPL1A, PAFAH1B3,
HK2, CCDC90B, NDUFC1, ZFX, C11orf58, LRRIQ4, SHOC2, RENBP, ZNF341, ZW10, KIF23, CENPI, SNX32, RYR3, DNTTIP2, DNAJC27, ABCB8, KYAT3, IFT140, BCAN, ZSCAN30, TIMM8B, HELZ, CLCN2, GFUS,
SLC24A4, GRB14, SMAD1, SRPRB, SMG8, MB, LRR1, TJP3, PCSK4, EP300, MSTN, CD3E, NACC1, RAB28, F11R, DNAJA4, SLX4IP, RSPO1, RABEP1, PPFIBP2, OR10C1, PSMB7, CCT6A, TAMM41, TANGO6,
ENTPD1, CLPTM1, HAUS6, SMCO1, GSTO1, FADS1, HCRTR2, CAPN3, SERPINB8, ARHGEF17, RAB34, TNF, ADPRM, RABGAP1, ADORA3, DDX49, MSL1, SLC5A9, CRPPA, NOP10, ACSL3, KRT32, DCUN1D5, OR51F2, ATF4,
CCM2, PACSIN3, RCAN3, PROX2, HMGB4, ARHGAP12, AURKC, EEF1E1, HOXB2, FAM170B, PLEKHN1, ASB12, USP5, OSGIN2, TMEM252, MAPK11, SLC34A1, PSIP1, UBXN10, STRN3, PRPF38B, GLT1D1, ATAD5, ARAP3, RAD23A,
FKTN, TLR1, UBE2U, HMX1, PKD2L1, OPTC, BLOC1S4, OSMR, MBOAT1, HPS6, LRRC73, PSME2, AP2A1, PSMD1, SOX13, EPG5, LRRC19, ZSWIM2, CTNNBIP1, SENP8, KCNA7, SLIT2, HNRNPF, TST, PCLAF,
DENND2C, ATP2C2, DPP9, PKD2L2, SFXN5, GPRIN2, NPFFR2, TLR8, GPSM3, PADI2, SEMA5A, LOC100132146, SYF2, CD84, MGME1, ERVFRD-1, CD40LG, STAT1, RPS17, GPATCH2L, RGS10, RRP15, TXLNA, OR51E1, NPC1L1,
PLEKHM2, GREB1L, ZNF382, CCAR1, SLC35D1, PREPL, ZNF773, COG3, LTBR, ARRB1, PGRMC1, CASP8AP2, ZC3H7B, NUPR2, CCL17, LIPT2, PHEX, BECN1, SLC18A3, DUSP23, LETM2, COL4A2, USP49, SERPINB7, COMMD8,
UBE2Z, SUPT3H, ZNF142, HOXC4, AIF1, DHDDS, RTL5, KLHL29, IGDCC4, ZNF208, KPNB1, SLC35E3, LOC728392, DNAJB14, SPINT4, RHOBTB1, NSG2, SUCLG1, TRIM66, KCNJ14, DGCR2, KDM5D, AFF1, UVSSA, GFRAL,
MINAR1, RPRD1B, SRR, PTDSS1, TCF25, COG5, DCUN1D3, HJV, CEP68, STIP1, A2M, HDHD2, VCP, BMPR2, UBFD1, LRP1B, SPATA32, STK17B, ATP6V0E2, TXLNG, CELSR1, FCGBP, NODAL, RNASEL, ENGASE,
FDPS, NPR3, LRRN4, AHCTF1, PLEKHO1, AGBL1, ZNF503, DPEP3, TPCN2, ADRA2B, GDPD3, ATG16L2, C20orf141, CENPE, KLF6, MDGA1, TNNT2, ARF5, PKN3, SDR16C5, CNTN4, MAPRE3, NRL, YTHDC2, GAB1,
CARTPT, SLC25A40, NUDT11, LOC100129361, WNT10B, MAN1B1, CCDC38, NRP2, APCS, GALNT12, TMEM35A, CDC42EP4, ABCA6, NUDCD1, SYN1, PSMB6, NRG3, HGH1, PEPD, ANKRD17, HCN4, SH3RF3, CLASP2, ACACA, TSPO,
LZTFL1, COLEC12, UCK2, YPEL4, CFDP1, CD19, MAP6D1, TRIP6, BRCA2, GSPT2, CLEC4M, SLC4A8, NPFF, TTC27

Low expression (696):
NONO, IFIT1B, EXOSC7, SSR3, NTMT1, RNASEK, KMT5C, ABRAXAS1, AIRIM, NCBP3, HBS1L, AUP1, EMC3, HOOK2, CPLX4, ST6GAL2, MPG, NCK2, TEX13A, TMBIM6, RAB24, CNOT6L, DHRS11, MRPL36, MELTF,
AMBN, SAV1, NUP88, HSD3B2, MTERF4, KANSL1, VTI1B, NANS, FAM180A, PLSCR1, ZSWIM1, C17orf58, TMC8, MPDU1, SQOR, CYP1A2, CLPS, MRPS16, CDC42EP1, CA4, ALAS1, SDHC, RPUSD1, TAF6L, GAST,
FAM20B, REEP3, ARHGEF2, UBE2H, CILK1, LMBR1, WFIKKN2, GAMT, SNX11, PAFAH1B2, YIPF5, CORT, MED29, SNRNP25, ATP1B1, ANXA13, BCL2L14, CRTC2, LPAR3, TUBG2, CAAP1, RAB27A, NATD1, CNOT10, BROX,
EFCAB5, TRAFD1, FAHD1, TDRD3, SMC5, CCNB1, NABP2, MIOX, PHF23, NUDC, BLK, MYF6, NXT1, PRKRIP1, IGSF3, PECR, KPTN, SPP2, MED27, TMEM168, INCA1, CORO1A, CD86, COMT, COG2,
VMA22, IGF2BP1, SCYL3, AVPI1, ZNF169, HSD17B4, RGMB, AP5M1, TSPYL1, PFDN2, POGLUT2, SGCE, TARS1, MTMR10, SELL, CHMP7, SPRED1, DLG3, LTV1, CARM1, CYP3A5, EDF1, GLB1, ZNF410, GCA,
CCDC77, SKA2, ZNF473, POMGNT1, TENM4, DNAJB11, USP24, CERT1, DPAGT1, ZMYND11, PROC, DEGS2, GATA5, REXO2, FAM178B, TRMT10C, ZNF644, AAR2, PRR12, FAM110A, VMAC, VILL, SIRT3, UNC45A, ITGAE,
MYG1, ATAD1, FBXO45, LPAR4, EIF3B, FERMT1, GPS2, BHLHA15, PIK3R6, ARMCX2, RAB17, RNPEPL1, MRPL33, HNRNPDL, LZTR1, ARSK, MMADHC, EMP3, SH3RF2, BTBD6, MEPCE, PUM3, ZFP42, SUGP2, METTL8,
F2RL1, GRIK4, ARMC7, RSU1, STIM1, NLRX1, ABHD16A, MRPS17, STAT6, COMMD3, HRAS, RETSAT, HOMER2, PDC, FNDC7, C11orf24, WAC, KRIT1, MRPL12, SLFN5, STAMBP, GSX2, PARVG, SCLY, STK4,
SPATS2, RTP4, APPBP2, RHPN1, PRPF19, RABEPK, UBL7, RPS15, DDX39B, NCSTN, TSC2, MAGEH1, RRP7A, TRIR, MMP12, RPL11, DERL1, PDZK1IP1, EMCN, HARS2, ZNF717, OR1B1, SLC15A2, CMKLR2, TGM4,
WASHC3, TMCC3, VPS45, COX7A2, TMEM174, AKAP10, GLE1, FERMT2, AGPAT1, DIS3L2, MCPH1, MPRIP, KCNK10, DDX24, TBC1D32, PKM, MRPS31, C1orf54, MAST3, GNL3, HSF5, RITA1, RNF180, INPP1, PHF14,
TLCD4, MDFI, RNF122, MICAL2, AKAP14, FLCN, ECT2, SENP3, ACP2, PNRC1, TBC1D10B, CXCL17, DHX30, TRAM1L1, ZNF287, TMEM161B, BTG2, SPTB, ERP44, UPB1, SERPINA1, ATG10, FKBP3, TMCO6, CCNG1,
DOLPP1, HINFP, COQ10B, LAP3, PAPOLG, EIF3I, EPM2AIP1, RIOK2, CST9L, CHSY1, LZIC, GAL3ST1, ARCN1, ERC2, SNRNP70, DCTN5, VPS52, CNNM4, EEF1G, METAP2, WDR5, TBC1D22A, CCAR2, SPTLC1, RANBP9,
KDM5B, YJU2, DYNC1LI1, FHIP2B, ZFAND6, EPHA5, C14orf39, CDC42EP2, ELL, PIR, NLE1, RMP64, SENP6, MAT2B, CTSA, MCOLN2, ABHD17C, DYNLT4, YIPF4, XXYLT1, SAP130, MTIF2, ZFYVE1, PUM1, SUCO,
DARS2, RPL13, PHPT1, DCDC2, MAU2, IPO11, KCNE4, SSX2IP, GMEB1, FANCI, CSTF3, ACOXL, LUC7L, DNAH2, RASSF9, TYROBP, RNF208, EPS8L2, ZBTB33, R3HDM2, NDUFAF3, ISCA1, ACTG1, UBE2M, LDHC,
PIGN, GTF2F2, CHD1, NOL9, GNB1, THOC1, BORCS7, TREML1, SLC38A7, PLA2G1B, TAOK1, WDR55, WBP1, KATNAL1, POC1A, SFSWAP, CHRNB2, KIAA1191, ZNF623, UBE4A, SPEF1, DENND1A, BNIP2, SRRT, PLA2G2E,
KRAS, SARM1, DAP3, NME7, RHOU, DCAKD, FKBP1A, CBX2, AAMP, NAGPA, TSSK2, PROKR1, FGF21, HYAL1, USP21, LSM14A, XCR1, TRAM1, RBM8A, GPR34, AREG, F2, PRKCZ, GIN1, B3GNT3,
KMT5B, LEFTY1, C10orf53, SYS1, PAN3, SLC50A1, NEK2, CCDC32, KLF15, TSPAN9, PLPP5, AGXT, GNL2, XAB2, SAA1, DOK3, CCDC59, PHF12, RMND1, KAT2A, TM9SF1, PSMA1, LOXL3, CLCA1, NUDT3,
STRIP1, SP110, ENOX1, ISL2, RNF133, HINT3, METAP1D, ACAA2, MRPS23, SLC16A9, ERICH6B, IFRD2, RNF141, DENND1C, GRHL1, MSRB1, GPN2, HABP2, PHAF1, UQCRC2, PEX5, SHMT1, RPE, CCDC171, TBC1D13,
RNF8, ALG3, SLC30A8, NPEPPS, TMT1B, SIKE1, SAP18, SBNO2, EAF2, DNAJC15, FAM241B, ANKRD23, GNMT, ADAT2, PEX3, CIMAP2, RNF185, FANCE, LRRK2, SUPT4H1, NUP42, PLA2G15, SMG5, DNAJC4, MZB1,
NPC2, RMI1, SNTG2, LMCD1, API5, MLYCD, TMPRSS11E, DGKK, CXXC1, MPLKIP, LEMD2, N4BP2L2, ESM1, GDF6, HACL2, APOA4, AZGP1, APIP, GYPC, CREB3, KCNK16, ZNF22, NME3, LRRC56, STK40,
PGLYRP1, EIF2S1, PLCL2, WNK2, RBM11, THOC3, NAB1, HOOK1, LRRC57, CCDC198, KDM3A, QPCT, IQGAP3, SH3GL2, CHCHD6, DLGAP4, ZNF346, C6orf47, AKAP1, SYTL4, RNASE12, AMZ2, SCP2, NDUFS4, FMO1,
AGPAT5, PROZ, RILPL2, PSMD4, ARMCX1, MAP3K13, PLIN5, OSBP, CLSTN3, RHOBTB2, CATSPERG, TERB2, MPO, VPS26A, SELENOW, SNRNP35, PPAT, CUL2, BCL2L13, RNF43, BCO1, ELP2, NUSAP1, LLGL2, ANAPC1,
ARV1, PHKA2, ZSCAN20, TUBGCP5, ELOVL3, BTF3L4, KDM4B, SASS6, TMEM132A, C6orf62, CPLANE2, HSD17B13, IDO2, RP1L1, IL1R2, UBL5, GP1BA, MICOS13, BUB1, JADE1, TBCK, ISG20, EDARADD, TCP1, RNFT1,
P4HA2, SERPINB4, LYRM2, UCP2, C15orf40, ERLEC1, PLA2G4E, SPATA2L, MISP, EGFL7, CDK5R2, PARP2, TAGAP, RPL22, USP46, METTL25B, PLEC, MYPN, LOX, TIA1, RTN4, WDR26, NDUFB9, USP51, CKAP2,
ABHD13, CSNK2A1, DTX2, SLC35F6, LITAF, SIGLECL1, FAM167B, HPS1, SYPL2, TIPIN, PLEKHO2, GBP7, PABIR1, ETV2, FCHO2, FBXO32, BOD1, CHCHD5, DNAJC10, TNNI3, GNL1, ERGIC1, ZNF608, UPP2, MYO5C,
OVCH2, MRPL55, USE1, CD40, EIF5A, FBP2, RPAP2, UPK3B, AGER, PAH, MEGF6, NECAP2, CD99L2, ZNF32, COMMD7, ATG13, NUDT9, RLBP1, HK1, TTLL8, BCL2L10, SNX24, PTRH1, SACK1G, TRPT1,
EXOC3, EPN2, ADIPOQ, ZMAT5, CD5, SLITRK5, FLAD1, MINDY3, AMMECR1L, SMIM24, DHX33, RNPC3, SRSF6, HSF1, SVBP, LTF, BZW1, SLC1A5, ARL16, RGS7BP, CYBB, WDR48, MRPL1, HSPH1, CCL21,
U2AF2, BSPRY, CCDC110, CARS1, PHB2, TERF1, KTI12, NSF, ASPNAT, SERBP1, CRIPTO, KANSL1L, NUDT1, SH3YL1, EIF4ENIF1, SLC17A9, CCN4, NUCKS1, LRRC42, RNASE4, XPO1

Gene set: periventricular stratum of r9Ve
